Organism: Homo sapiens
Source: DisGeNET, all sources
Class: Disease or Syndrome

Score 0.3 or more (62):
- ALB (albumin)
- ACE (angiotensin I converting enzyme)
- FN1 (fibronectin 1)
- NFE2L2 (NFE2 like bZIP transcription factor 2)
- NOS3 (nitric oxide synthase 3)
- SERPINE1 (serpin family E member 1)
- PPARG (peroxisome proliferator activated receptor gamma)
- CCL2 (C-C motif chemokine ligand 2)
- TGFB1 (transforming growth factor beta 1)
- TGFBI (transforming growth factor beta induced)
- MFN2 (mitofusin 2)
- AGT (angiotensinogen)
- VEGFA (vascular endothelial growth factor A)
- ADIPOQ (adiponectin, C1Q and collagen domain containing)
- ELMO1 (engulfment and cell motility 1)
- TXNIP (thioredoxin interacting protein)
- ACE2 (angiotensin converting enzyme 2)
- CNDP1 (carnosine dipeptidase 1)
- INS (insulin)
- SOD2 (superoxide dismutase 2)
- PON1 (paraoxonase 1)
- RELA (RELA proto-oncogene, NF-kB subunit)
- GAS6 (growth arrest specific 6)
- CNDP2 (carnosine dipeptidase 2)
- HNF1A (HNF1 homeobox A)
- AOC3 (amine oxidase copper containing 3)
- CDKN1A (cyclin dependent kinase inhibitor 1A)
- COL4A1 (collagen type IV alpha 1 chain)
- KDR (kinase insert domain receptor)
- KLK1 (kallikrein 1)
- LEPR (leptin receptor)
- MDK (midkine)
- TGFBR2 (transforming growth factor beta receptor 2)
- AGER (advanced glycosylation end-product specific receptor)
- AGTR1 (angiotensin II receptor type 1)
- AXL (AXL receptor tyrosine kinase)
- CST3 (cystatin C)
- CCN2 (cellular communication network factor 2)
- HIF1A (hypoxia inducible factor 1 subunit alpha)
- ICAM1 (intercellular adhesion molecule 1)
- IL1B (interleukin 1 beta)
- IL6 (interleukin 6)
- LCN2 (lipocalin 2)
- MMP9 (matrix metallopeptidase 9)
- MYCN (MYCN proto-oncogene, bHLH transcription factor)
- PRKCE (protein kinase C epsilon)
- PTEN (phosphatase and tensin homolog)
- PTPN11 (protein tyrosine phosphatase non-receptor type 11)
- REN (renin)
- SLC2A1 (solute carrier family 2 member 1)
- TNF (tumor necrosis factor)
- TNFAIP1 (TNF alpha induced protein 1)
- TRPC6 (transient receptor potential cation channel subfamily C member 6)
- VDAC1 (voltage dependent anion channel 1)
- VDAC2 (voltage dependent anion channel 2)
- KL (klotho)
- HAVCR1 (hepatitis A virus cellular receptor 1)
- TINAG (tubulointerstitial nephritis antigen)
- NOX4 (NADPH oxidase 4)
- ALPK1 (alpha kinase 1)
- DGKH (diacylglycerol kinase eta)
- MIR145 (microRNA 145)

Score 0.1 to 0.3 (144):
- BMP7 (bone morphogenetic protein 7)
- MTOR (mechanistic target of rapamycin kinase)
- IGF1 (insulin like growth factor 1)
- MMP2 (matrix metallopeptidase 2)
- SERPINF1 (serpin family F member 1)
- PRKCB (protein kinase C beta)
- PTGS2 (prostaglandin-endoperoxide synthase 2)
- CAT (catalase)
- HMOX1 (heme oxygenase 1)
- STAT3 (signal transducer and activator of transcription 3)
- GSK3B (glycogen synthase kinase 3 beta)
- JAK2 (Janus kinase 2)
- AGTR2 (angiotensin II receptor type 2)
- TP53 (tumor protein p53)
- TRPC1 (transient receptor potential cation channel subfamily C member 1)
- CASP3 (caspase 3)
- HNF4A (hepatocyte nuclear factor 4 alpha)
- PRMT1 (protein arginine methyltransferase 1)
- IGF2 (insulin like growth factor 2)
- SPP1 (secreted phosphoprotein 1)
- SREBF1 (sterol regulatory element binding transcription factor 1)
- C3 (complement C3)
- CD36 (CD36 molecule (CD36 blood group))
- CLU (clusterin)
- CYP19A1 (cytochrome P450 family 19 subfamily A member 1)
- NQO1 (NAD(P)H quinone dehydrogenase 1)
- G6PD (glucose-6-phosphate dehydrogenase)
- GHR (growth hormone receptor)
- HSPA5 (heat shock protein family A (Hsp70) member 5)
- NPPA (natriuretic peptide A)
- CCL20 (C-C motif chemokine ligand 20)
- SELP (selectin P)
- SPARC (secreted protein acidic and cysteine rich)
- TIMP2 (TIMP metallopeptidase inhibitor 2)
- VCAM1 (vascular cell adhesion molecule 1)
- CUBN (cubilin)
- BECN1 (beclin 1)
- HDAC4 (histone deacetylase 4)
- UTS2 (urotensin 2)
- ERRFI1 (ERBB receptor feedback inhibitor 1)
- ATP5F1B (ATP synthase F1 subunit beta)
- C5 (complement C5)
- CASP9 (caspase 9)
- CREB1 (cAMP responsive element binding protein 1)
- EP300 (EP300 lysine acetyltransferase)
- ESR1 (estrogen receptor 1)
- UTS2R (urotensin 2 receptor)
- HSPB1 (heat shock protein family B (small) member 1)
- HTR2A (5-hydroxytryptamine receptor 2A)
- IGF1R (insulin like growth factor 1 receptor)
- LAMB2 (laminin subunit beta 2)
- NOS1 (nitric oxide synthase 1)
- PROS1 (protein S)
- FGF23 (fibroblast growth factor 23)
- TRIP10 (thyroid hormone receptor interactor 10)
- KEAP1 (kelch like ECH associated protein 1)
- DKK1 (dickkopf Wnt signaling pathway inhibitor 1)
- ACVR1 (activin A receptor type 1)
- ADORA1 (adenosine A1 receptor)
- GRK2 (G protein-coupled receptor kinase 2)
- GRK3 (G protein-coupled receptor kinase 3)
- FAS (Fas cell surface death receptor)
- BDNF (brain derived neurotrophic factor)
- CASP7 (caspase 7)
- CASP8 (caspase 8)
- CCNE1 (cyclin E1)
- CD38 (CD38 molecule)
- CDKN1B (cyclin dependent kinase inhibitor 1B)
- CFL1 (cofilin 1)
- COL1A1 (collagen type I alpha 1 chain)
- EDNRA (endothelin receptor type A)
- EPAS1 (endothelial PAS domain protein 1)
- GRK4 (G protein-coupled receptor kinase 4)
- GRK6 (G protein-coupled receptor kinase 6)
- GSR (glutathione-disulfide reductase)
- HAS2 (hyaluronan synthase 2)
- HDAC2 (histone deacetylase 2)
- SMAD6 (SMAD family member 6)
- MLLT3 (MLLT3 super elongation complex subunit)
- NDUFS3 (NADH:ubiquinone oxidoreductase core subunit S3)
- NTRK2 (neurotrophic receptor tyrosine kinase 2)
- PAX2 (paired box 2)
- PLAU (plasminogen activator, urokinase)
- TF (transferrin)
- TGIF1 (TGFB induced factor homeobox 1)
- VTN (vitronectin)
- XDH (xanthine dehydrogenase)
- HDAC5 (histone deacetylase 5)
- CAPN10 (calpain 10)
- AZIN1 (antizyme inhibitor 1)
- CASP12 (caspase 12 (gene/pseudogene))
- MYH9 (myosin heavy chain 9)
- APOL1 (apolipoprotein L1)
- JAK1 (Janus kinase 1)
- LIMK2 (LIM domain kinase 2)
- SFI1 (SFI1 centrin binding protein)
- ACTB (actin beta)
- AKT1 (AKT serine/threonine kinase 1)
- AKR1B1 (aldo-keto reductase family 1 member B)
- APOE (apolipoprotein E)
- CHN2 (chimerin 2)
- CTNNB1 (catenin beta 1)
- DECR1 (2,4-dienoyl-CoA reductase 1)
- DPP4 (dipeptidyl peptidase 4)
- FOXO1 (forkhead box O1)
- GABPA (GA binding protein transcription factor subunit alpha)
- GLP1R (glucagon like peptide 1 receptor)
- GUCY1A1 (guanylate cyclase 1 soluble subunit alpha 1)
- IL10 (interleukin 10)
- IL18 (interleukin 18)
- ITPR1 (inositol 1,4,5-trisphosphate receptor type 1)
- MBL2 (mannose binding lectin 2)
- NR3C2 (nuclear receptor subfamily 3 group C member 2)
- MTHFR (methylenetetrahydrofolate reductase)
- DRG1 (developmentally regulated GTP binding protein 1)
- PDE3A (phosphodiesterase 3A)
- PIK3CA (phosphatidylinositol-4,5-bisphosphate 3-kinase catalytic subunit alpha)
- PIK3CB (phosphatidylinositol-4,5-bisphosphate 3-kinase catalytic subunit beta)
- PIK3CD (phosphatidylinositol-4,5-bisphosphate 3-kinase catalytic subunit delta)
- PIK3CG (phosphatidylinositol-4,5-bisphosphate 3-kinase catalytic subunit gamma)
- ST3GAL4 (ST3 beta-galactoside alpha-2,3-sialyltransferase 4)
- SLC5A2 (solute carrier family 5 member 2)
- TLR4 (toll like receptor 4)
- VDR (vitamin D receptor)
- LARGE1 (LARGE xylosyl- and glucuronyltransferase 1)
- RAPGEF5 (Rap guanine nucleotide exchange factor 5)
- SORBS1 (sorbin and SH3 domain containing 1)
- PPARGC1A (PPARG coactivator 1 alpha)
- MMRN1 (multimerin 1)
- SASH1 (SAM and SH3 domain containing 1)
- SIRT1 (sirtuin 1)
- DIANPH
- FGF21 (fibroblast growth factor 21)
- ENOX1 (ecto-NOX disulfide-thiol exchanger 1)
- GPR158 (G protein-coupled receptor 158)
- IGAN1 (IgA nephropathy)
- NAV3 (neuron navigator 3)
- KCNH7 (potassium voltage-gated channel subfamily H member 7)
- RNF185 (ring finger protein 185)
- TBC1D31 (TBC1 domain family member 31)
- NLRP3 (NLR family pyrin domain containing 3)
- SLC30A8 (solute carrier family 30 member 8)
- MIR192 (microRNA 192)
- MIR21 (microRNA 21)

Score below 0.1, mostly text-mined (982):
CCR5, MOK, SLC12A3, NPHS2, HPSE, CYBA, EGF, EGR1, GCG, ENPP1, UMOD, CCR2, ANGPT2, MAPK14, HP, SMAD1, MAPK1, TCF7L2, ABCA1, ACTN4, CRP, GH1, IL1A, PPARA, CCL5,
SGK1, SOD1, GDF15, ATP6AP2, EHMT1, MALAT1, AZU1, B2M, VPS51, CRK, EGFR, F2RL1, GJA1, HDLBP, HMGB1, KNG1, SMAD7, NPHS1, PRKAA2, MAPK8, RENBP, ROS1, SYT1, THBS1, TIMP3,
TNFRSF1A, UCP2, BEST1, SLBP, AIMP2, NR1I2, SELENBP1, GRAP2, STAM2, AHSA1, ANGPTL2, RNF19A, POLDIP2, GREM1, HEBP1, PNPLA2, GORASP1, WNK1, MIR126, MIR27A, ZGLP1, ACACB, ADM, BMP4, CAV1,
CD44, CETP, CNR1, CYP11B2, DCN, EDN1, FGF2, FOXC1, GSTM1, IHG1, CXCL8, IL17A, INSR, IRS1, LRP2, SMAD3, MAP3K5, MME, MMP3, MPO, PLG, PRKAA1, PRKAB1, MAPK3, PTX3,
PVT1, RPS19, SHBG, SLC2A2, SOAT1, STAT1, ADAM17, HNF1B, TLR2, APLN, MLXIPL, CCHCR1, THG1L, TUG1, XYLT2, NOX5, LRG1, NRK, SUMO4, MIR130B, MIR25, PGR-AS1, PARP1, APEX1, ARRB1,
ATM, BCL2, CALD1, CD59, CD68, CDC42, CDKN2A, KLF6, CPT2, CRMP1, DGKA, DNMT1, ENG, EPO, F2R, FABP4, FABP1, FGF1, HGF, HLA-DRB1, HSPG2, IFNG, IL1RN, IL4, INPPL1,
KCNQ1, LGALS3, LPL, SMAD2, MEFV, NOS2, NOTCH1, PKM, PRKCA, PTH, RAC1, S100A8, TGFA, TIMP1, TKT, TNFRSF1B, TYRO3, UTRN, DENR, XPR1, DNM1L, SEMA3A, KHDRBS1, NFAT5, DAPK2,
CD2AP, NOX1, MBL3P, ADIPOR1, ANGPTL4, SLC52A1, MEG3, TRIB3, CXCL16, NOD2, XYLT1, DBA2, FRMD3, OR10A4, MIR146A, MIR155, MIR199B, MIR29B1, MIR29B2, MIR30C1, MIR30C2, MIR93, MIR377, NAT2, ACVRL1,
APLNR, ALOX12, APOA1, APOA4, APOC3, AVP, BCR, BGN, BMP2, BSG, C5AR1, CARS1, ENTPD1, CCR1, CPT1A, CTSB, CYP4B1, DDOST, DUSP1, LPAR1, ELAVL2, EPHX2, ERBB4, F5, F10,
PTK2B, FGF13, GFPT1, GLO1, GRN, GSTP1, GSTT1, GTF2H1, HFE, HLA-DQA1, HES1, IL5, LIPC, LOXL2, LRP6, LRPAP1, MCAM, CXCL9, MMP10, MT-TT, NFKB1, NPY, NPPB, TNFRSF11B, PDGFA,
PPIA, PTPA, PROC, PTAFR, PTHLH, RARRES2, RBP4, RRAS, SDC2, SLC5A1, SMN1, SMN2, SNAI1, SNRNP70, STAT5A, STAT5B, STK11, ABCC8, SYK, MAP3K7, TALDO1, TBX1, ZEB1, NR2C2, TXN,
UCP1, KDM6A, VEGFC, VIM, VWF, WFS1, XBP1, YY1, CXCR4, HMGA2, ULK1, SOCS1, IRS2, IQGAP1, SOCS2, TSC22D1, SPHK1, SQSTM1, SLC33A1, KLF4, ROCK2, ZEB2, NR1H4, OPTN, EBI3,
KLF2, NSA2, HYOU1, POSTN, VASH1, PHLPP1, BRD4, PES1, LPAR3, DDAH1, NUP62, IL17B, KLF15, RMC1, IL20, DCTN4, PLEKHO1, ISYNA1, GHRL, TREM1, MIOX, CHPT1, SEMA6A, MRTFA, ZNF410,
GAS5, TSPYL2, HHIP, FTO, ADIPOR2, LIN28A, NLRC5, SYVN1, ORAI1, ABCC11, IL33, SLCO6A1, NRG4, GPBAR1, PAQR3, NEAT1, GSTK1, MIR141, MIR150, MIR15A, MIR15B, MIR200B, MIR203A, MIR214, MIR22,
MIR29A, MIR29C, MIR30A, UCA1, POTEF, MIR770, RN7SL263P, MCS+9.7, H3P10, ACR, ACOX1, ACTA2, ACTG2, ADAM10, ADCY8, ADD1, ADD2, PLIN2, ADH1B, AFM, JAG1, AHSG, ALCAM, ALDH2, AMT,
ANG, ANGPT1, APOB, APOC1, APOH, APRT, AQP1, AQP2, AQP5, ABCC6, ARF6, ARG1, ARG2, ARRB2, STS, ATP2A2, AVPR2, BDKRB2, BGLAP, BNIP3, C3AR1, CALB1, CCNG2, CD5L, CD80,
CD40LG, CD74, SEPTIN7, CDH2, CDH13, CDK5, CEBPB, CHI3L1, CHIT1, CCR6, ACKR2, CMKLR1, COL1A2, COL4A5, COL6A3, COL8A1, COL8A2, COL11A2, COX8A, CP, CPB2, CPT1B, CR1, CREM, CRYZ,
CSF1R, CSNK2A2, VCAN, CST2, CTSD, CYBB, CYLD, CYP24A1, CYP27B1, DBP, DDIT3, DDT, DEFA1, DEFA3, DES, CFD, DMP1, DNMT3A, DNMT3B, DPYD, DPYS, DRD3, ATN1, RCAN1, DSPP,
DUSP4, E2F1, E2F3, EDA, EFNA1, ELAVL1, ELF3, MARK2, ENO2, ENPEP, EPHA1, EPHB2, EREG, ETF1, ETS1, EZH2, FABP2, FASN, FGF11, GPC5, FHL2, FLT1, FLT4, FPR2, NR5A1,
GAST, FUT8, GC, GCK, GIPR, GJB1, FFAR2, GPX1, GPX3, GPX4, GRB2, GSTM2, HLA-B, HLA-DPA1, HMGN1, NR4A1, FOXA1, HNMT, HPT, HSD11B2, HSPA1A, HSPA1B, HSPA4, HSPB2, IAPP,
ID2, IDUA, IFNA1, IFNA13, IGFBP1, IGFBP3, IGFBP4, IGFBP7, RBPJ, IKBKB, IL1R1, IL2, IL6R, IL6ST, CXCR1, CXCR2, IL12RB1, IL13, IL15, INHBC, CXCL10, IRAK1, ITGA1, ITGA2B, ITGAM,
ITGB3, JUN, KCNJ11, KHK, KPNA2, KRT16, LAD1, LAMP2, LCK, LCN1, LEP, LGALS1, LMNA, LPA, LRP5, LTA, LTBP1, LYZ, SMAD5, MAP6, MB, MCM3, MDM2, MAP3K1, MEP1B,
MFAP1, MGP, MIF, MLN, KMT2A, MMP1, MMP7, MMP8, MMP12, MSN, MSX2, MT-CO1, MT-CO2, MYD88, MYH2, NBL1, NCK1, NUCLEOLIN, NDN, NFIA, NFIB, NFIC, NFIX, NFKBIA, NOTCH2,
NOTCH3, YBX1, NTRK1, OGN, OLR1, P2RX7, PEBP1, PAEP, SERPINB2, PARN, PCSK1, PDGFRA, PDGFRB, PDK1, PECAM1, PGC, PIK3C2B, PIK3R1, PIK3R2, PIN1, PITX2, PKD1, PLA2G1B, PON2, PPARD,
PPBP, PPP1R8, PRKCSH, MAP2K2, MAP2K7, PRSS1, PRSS2, PSMA6, PSMD9, PTBP1, PTGDS, PTGS1, PTK2, PTPN2, PTPN6, RAB3A, RAP1A, RDX, RFC1, RNASE2, BRD2, ROCK1, RPL36A, RPLP0, RPS6,
RPS27A, S100A4, S100A9, S100B, SAA1, SAA2, SCD, CCL1, CXCL6, CXCL12, SELL, SI, SKIL, SKP2, SLC2A4, SLC7A2, SLC12A1, SLC22A3, SLC22A2, SLPI, FSCN1, SOD3, SORD, SOS1, SOX2,
SP1, SPINK1, SREBF2, SRY, STC1, STIM1, SUV39H1, TCF7, TERC, TERF1, TFPI, TFRC, TGFB2, TGFB3, TGFBR1, TGM2, THBD, TPD52, CRISP2, TRAF5, TRAF6, TRH, TRPC5, TSC1, TWIST1,
UBE2V1, UCHL1, UCP3, UGT8, VAV1, VEGFB, EZR, WARS1, WT1, XIST, XRCC1, YWHAZ, ZFP36, CNBP, MZF1, ZBTB16, ZNF236, PLA2G7, NTT, CUL5, AKAP1, TAM, AXIN2, BBOX1, NR0B2,
PDE5A, PEA15, B3GALNT1, TNFSF10, RIPK2, TNFRSF10D, IL18R1, ALKBH1, BTRC, MGAM, HSPB3, SOCS3, GPRC5A, SLC16A3, AIFM1, IL33R, MSC, MFHAS1, COPB2, ADGRG1, CD163, SLIT2, UBE4A, SLC22A6, PPIG,
SLC22A8, NTN1, EIF2AK3, PICK1, SOCS5, RB1CC1, NUAK1, GFPT2, DMTF1, NR1H3, MBNL2, CALCRL, RAMP2, AKR1A1, TFG, TRDN, CORO2B, BASP1, YAP1, FST, TIMM44, EIF3M, UNC13B, CCT2, MTHFS,
PDPN, IGF2BP2, CAMKK2, OGA, MASP2, GRAP, PLK2, MALT1, RIPK3, ESM1, ADAMTS13, PACSIN2, VSIG4, MRAS, SCAF8, NLRP1, PLA2R1, ATF6, DAAM1, PALLD, SMG1, ERP44, MCF2L2, MPRIP, SLC9A8,
TNS2, CRTC1, SRGAP2, SIRT4, SIRT3, SRRM2, DDAH2, PLA2G15, RAB38, CADM1, TNFAIP8, POU2F3, SOSTDC1, WWTR1, IPCEF1, SLC17A5, ANKRD1, FOXP1, PALD1, INTU, SMPDL3B, RBMS3, HPGDS, RABGEF1, REM1,
PYCARD, IL19, DUOX2, NOX3, IL22, TAS2R13, FOXP3, SOST, DERL2, FIS1, RMDN1, IRAK4, TRIAP1, SIRT7, SIRT6, GDE1, PIAS4, GPRC5B, DUOX1, H2BC12L, TERF2IP, TET2, CDKAL1, ANO1, RMDN3,
RCBTB1, KIRREL1, FBXW7, SOX6, STAP2, SYBU, VAC14, FAR2, ACSS2, APOM, RETN, PNO1, NMUR2, KMT5AP1, SCAF4, LRRC7, STIM2, NLRC4, TNMD, FN3K, GREM2, SMURF2, IPPK, MARCKSL1, DUSP26,
EFHD2, FSD1, SLC52A2, RHBDF2, NLRX1, GSDMD, VASH2, LINC00472, COL18A1, APOL3, SETD7, TRIM11, FSD1L, HMCN1, MIXL1, NCALD, MINDY4, WDR83, MAK16, MAP1LC3A, SPZ1, ACCS, HAVCR2, RPPH1, ESAM,
DSEL, MTDH, MYOCD, ESCO1, APOA5, ARAP1, CYP2R1, RBM45, PLEKHH2, SRXN1, PWAR1, CDAN1, IL34, SLC30A7, PLB1, RMDN2, GLIPR2, CNKSR3, SLC2A12, FITM1, ARID2, PRSS55, FNDC5, CASC2, LINC01619,
AQP11, LINC01139, GOLGA6A, SOX2-OT, HCN1, MIRLET7A2, MIRLET7A3, MIRLET7B, MIRLET7C, MIR125A, MIR132, MIR134, MIR137, MIR152, MIR154, MIR181A2, MIR182, MIR184, MIR188, MIR20A, MIR200C, MIR206, MIR210, MIR217, MIR221,
MIR223, MIR23A, MIR23B, MIR27B, MIR302A, MIR30B, MIR30E, MIR31, MIR320A, MIR33A, MIR34A, MIR34B, MIR96, MIR98, MIR99B, MIR133B, MIR342, MIR374A, MIR378A, MIR379, MIR382, MIR424, MIR449A, MIR20B, MIR18B,
MIR451A, MIR485, MIR488, MIR497, MIR499A, MIR503, MIR486-1, MIR455, NORAD, NCF1, MIR544A, MIR449B, MIR675, CDKN2B-AS1, HOTAIR, MIR874, LINC00462, MFT2, MIR1207, MIR320E, MIR3196, MIR23C, ARAP1-AS2, LINC00968, MICOS10-NBL1,
MIR4490, MIR4756, ARAP1-AS1, LOC102724334, TP53COR1, WSPAR, MTCO2P12

Disease: Diabetic Nephropathy
UMLS: C0011881
